GOBP_CELL_MATURATION
Homo sapiens, MSigDB 2026.2.Hs, GO biological process

cell maturation

Exact source: GO:0048469

Members (128):
ELSPBP1, IL21, PRKACA, TCP11, EDN1, C3, VEGFA, ROPN1B, SLFN14, KIF14, FARP2, BSPH1, PLD6, CABYR, TCP11X1, SRRM4, BAP1, PAEP, PABPC4L, CATSPERG, LRRC7, ZAR1L, TMPRSS12, HEATR3, MTCH1,
TDRD6, SLC26A6, SEMG1, MOS, LRRK2, PPARG, TMEM79, BNC1, B4GALT6, NPR2, HES5, EFCAB9, ANG, CATSPER1, C1QA, CX3CL1, IQCF1, ACTL6B, CCL19, CCR6, EREG, ZAR1, SIRT2, TDRD1, YTHDF2,
NPPC, ABHD2, CNTN2, NKX6-1, EDNRB, TUT4, CATSPERQ, MAP3K13, BCL11A, TDRKH, NEMP1, CATSPERE, ROPN1, PLEK2, MYOC, ZMYND12, P2RX5, SEMG2, CLEC7A, SLC26A3, NDRG4, RXFP2, PCSK4, TRIM58, WEE2,
ADGRB3, TUBB8, CATSPER4, SCARF1, CATSPERB, ANKS1A, CATSPERH, LSM14B, RFX3, TDRD7, RXRA, KDM1A, CCNB1, KCNIP2, G6PD, CFTR, NRCAM, B4GALT5, CCL21, DEFB1, LGI4, PICK1, ADAM7, KCNB1, PABPC1L,
CLN5, TDRD5, WASHC5, SPTBN4, EDNRA, RND1, CNTNAP2, SCLT1, ZBTB7A, OOSP2, DLG2, RAB24, AGRN, ROPN1L, CATSPERD, TCP11X2, LHX6, CATSPER3, EPHA8, SIX3, APP, CATSPER2, CATSPERT, AXL, PDE3A,
CATSPERZ, SMIM45, TUT7
